Organism: Bos taurus
Source: Gene Ontology annotations
Aspect: molecular function
Evidence codes: IEA electronic annotation

Genes annotated directly (1):
- NR0B1 (nuclear receptor subfamily 0 group B member 1): enables, IEA

GO term: DNA hairpin binding
Binding to a DNA region containing a hairpin. A hairpin structure forms when a DNA strand folds back on itself and intrachain base pairing occurs between inverted repeat sequences.
Identifier: GO:0032448
Parent terms: is a DNA secondary structure binding
